Organism: Bos taurus
Source: Gene Ontology annotations
Aspect: biological process
Evidence codes: IBA biological aspect of ancestor; IEA electronic annotation

Genes annotated directly (1):
- IFI47 (interferon gamma inducible protein 47): involved in, IBA

Genes annotated directly: involved in, IEA (6):
CAMK2A, IFI16, IFNAR1, IRF1, PNPT1, TRIM6

GO term: cellular response to interferon-beta
Any process that results in a change in state or activity of a cell (in terms of movement, secretion, enzyme production, gene expression, etc.) as a result of an interferon-beta stimulus. Interferon-beta is a type I interferon.
Identifier: GO:0035458
Synonyms: cellular response to fiblaferon; cellular response to fibroblast interferon
Parent terms: is a response to interferon-beta; is a cellular response to cytokine stimulus
